Etfbkmt
Mus musculus, miEAA, miRTarBase mature

microRNAs (16):
- mmu-miR-875-5p
- mmu-miR-466c-3p
- mmu-miR-466a-3p
- mmu-miR-467g
- mmu-miR-466e-3p
- mmu-miR-466m-3p
- mmu-miR-466b-3p
- mmu-miR-344d-3p
- mmu-miR-466l-3p
- mmu-miR-410-3p
- mmu-miR-297b-3p
- mmu-miR-466d-3p
- mmu-miR-466p-3p
- mmu-miR-1b-5p
- mmu-miR-344e-3p
- mmu-miR-466o-3p
